Gene list: TG(22:5(4Z,7Z,10Z,13Z,16Z)/22:1(13Z)/20:5(5Z,8Z,11Z,14Z,17Z))
Species: Homo sapiens
Database: Harmonizome dataset HMDB Metabolites of Enzymes
Link: http://www.hmdb.ca/metabolites/HMDB55017
Set type: metabolite
Association: protein-metabolite associations by manual literature curation
Measurement: association by literature curation

Genes (34):
- APOA1 (apolipoprotein A1)
- APOA4 (apolipoprotein A4)
- APOA5 (apolipoprotein A5)
- APOB (apolipoprotein B)
- APOC3 (apolipoprotein C3)
- APOE (apolipoprotein E)
- CD36 (CD36 molecule (CD36 blood group))
- CEL (carboxyl ester lipase)
- CES1 (carboxylesterase 1)
- CETP (cholesteryl ester transfer protein)
- CPT1A (carnitine palmitoyltransferase 1A)
- CPT1B (carnitine palmitoyltransferase 1B)
- CPT2 (carnitine palmitoyltransferase 2)
- DGAT1 (diacylglycerol O-acyltransferase 1)
- DGAT2 (diacylglycerol O-acyltransferase 2)
- LIPA (lipase A, lysosomal acid type)
- LIPC (lipase C, hepatic type)
- LIPE (lipase E, hormone sensitive type)
- LIPF (lipase F, gastric type)
- LIPG (lipase G, endothelial type)
- LPL (lipoprotein lipase)
- MGLL (monoglyceride lipase)
- MOGAT1 (monoacylglycerol O-acyltransferase 1)
- MOGAT2 (monoacylglycerol O-acyltransferase 2)
- MOGAT3 (monoacylglycerol O-acyltransferase 3)
- MTTP (microsomal triglyceride transfer protein)
- P4HB (prolyl 4-hydroxylase subunit beta)
- PLB1 (phospholipase B1)
- PNLIP (pancreatic lipase)
- PNLIPRP1 (pancreatic lipase related protein 1)
- PNLIPRP2 (pancreatic lipase related protein 2 (gene/pseudogene))
- PNPLA3 (patatin like domain 3, 1-acylglycerol-3-phosphate O-acyltransferase)
- PNPLA4 (patatin like domain 4, phospholipase and triacylglycerol lipase)
- SLC27A1 (solute carrier family 27 member 1)
